Kinase: MAPKAPK2 (MAPK activated protein kinase 2)
Species: Homo sapiens
Database: KEA3, mentha library
Content: binding partners from mentha

Interacting proteins (55):
- MAPKAPK2 (MAPK activated protein kinase 2)
- ZFP36 (ZFP36 zinc finger CCCH-type)
- ARPC5 (actin related protein 2/3 complex subunit 5)
- COPS5 (COP9 signalosome subunit 5)
- ELAVL1 (ELAV like RNA binding protein 1)
- ZFP36L1 (ZFP36 like 1 zinc finger CCCH-type)
- MAPK1 (mitogen-activated protein kinase 1)
- ALOX5 (arachidonate 5-lipoxygenase)
- AKT1 (AKT serine/threonine kinase 1)
- SHC1 (SHC adaptor protein 1)
- BCL2L1 (BCL2 like 1)
- CDC25A (cell division cycle 25A)
- RCSD1 (RCSD domain containing 1)
- UBE2J1 (ubiquitin conjugating enzyme E2 J1)
- PARN (poly(A)-specific ribonuclease)
- HSF1 (heat shock transcription factor 1)
- DDX5 (DEAD-box helicase 5)
- PINX1 (PIN2 (TERF1) interacting telomerase inhibitor 1)
- THAP12 (THAP domain containing 12)
- HNRNPA0 (heterogeneous nuclear ribonucleoprotein A0)
- SMNDC1 (survival motor neuron domain containing 1)
- NXF1 (nuclear RNA export factor 1)
- TRIM29 (tripartite motif containing 29)
- MAPKAPK5 (MAPK activated protein kinase 5)
- MAPK3 (mitogen-activated protein kinase 3)
- MAP2K6 (mitogen-activated protein kinase kinase 6)
- TCF3 (transcription factor 3)
- MAPK14 (mitogen-activated protein kinase 14)
- CUL3 (cullin 3)
- MDM2 (MDM2 proto-oncogene)
- STAT3 (signal transducer and activator of transcription 3)
- MAPK11 (mitogen-activated protein kinase 11)
- AGO2 (argonaute RISC catalytic component 2)
- PIAS2 (protein inhibitor of activated STAT 2)
- PABPC1 (poly(A) binding protein cytoplasmic 1)
- DES (desmin)
- TRIM28 (tripartite motif containing 28)
- PHC2 (polyhomeotic homolog 2)
- PLK1 (polo like kinase 1)
- PKM (pyruvate kinase M1/2)
- CEP131 (centrosomal protein 131)
- LIMK1 (LIM domain kinase 1)
- YWHAZ (tyrosine 3-monooxygenase/tryptophan 5-monooxygenase activation protein zeta)
- ATF1 (activating transcription factor 1)
- ETV1 (ETS variant transcription factor 1)
- CSNK2B (casein kinase 2 beta)
- ESR1 (estrogen receptor 1)
- AATF (apoptosis antagonizing transcription factor)
- BECN1 (beclin 1)
- WASF1 (WASP family member 1)
- LSP1 (lymphocyte specific protein 1)
- HSPB1 (heat shock protein family B (small) member 1)
- LYAR (Ly1 antibody reactive)
- MOV10 (Mov10 RNA helicase)
- CDC25B (cell division cycle 25B)
